Organism: Aspergillus nidulans FGSC A4
Source: Gene Ontology annotations
Aspect: cellular component
Evidence codes: IBA biological aspect of ancestor; IEA electronic annotation

Genes annotated directly (2):
- ANIA_06711: part of, IBA; IEA
- ANIA_03169: part of, IEA

GO term: ribose phosphate diphosphokinase complex
A protein complex having ribose phosphate diphosphokinase activity.
Identifier: GO:0002189
Synonyms: phosphoribosylpyrophosphate synthetase complex; PRPP synthetase complex
Parent terms: is a transferase complex, transferring phosphorus-containing groups
